# GOBP_NEGATIVE_REGULATION_OF_EXCITATORY_POSTSYNAPTIC_POTENTIAL

Organism: Homo sapiens
Source: MSigDB 2026.2.Hs, GO biological process

negative regulation of excitatory postsynaptic potential

Members (11):
CBLN1, EIF4A3, ELOVL4, GRM5, LRRK2, MIR30B, MTMR2, NLGN4X, PRKN, PTEN, TMEM25

Exact source: GO:0090394
